microRNA set: RASAL1
Species: Homo sapiens
Database: miEAA, NPInter mature

microRNAs (10):
- hsa-miR-196a-3p
- hsa-miR-1972
- hsa-miR-2115-3p
- hsa-miR-4316
- hsa-miR-499a-3p
- hsa-miR-7-1-3p
- hsa-miR-1285-3p
- hsa-miR-15a-3p
- hsa-miR-338-3p
- hsa-miR-4253
